Organism: Mus musculus
Source: singleCellBase
Tissue: Skeletal muscle

Markers, PMID 30922843 (4):
Kcna1, Mbp, Plp1, S100b

Cell type: Glial cells, Skeletal muscle
Papers: High-Dimensional Single-Cell Cartography Reveals Novel Skeletal Muscle-Resident Cell Populations
